Gene list: clu
Organism: Homo sapiens
Source: Harmonizome dataset GeneRIF Biological Term Annotations
Set type: biological term
Association: gene-biological term associations from literature-supported statements describing functions of genes
Measurement: association by literature curation
clusterin. The protein encoded by this gene is a secreted chaperone that can under some stress conditions also be found in the cell cytosol. It has been suggested to be involved in several basic biological events such as cell death, tumor progression, and neurodegenerative disorders. Alternate splicing results in both coding and non-coding variants.[provided by RefSeq, May 2011] (NCBI Entrez Gene Database, 1191)

Genes (31):
ADCYAP1, APOE, AR, BIN1, CAPG, CASZ1, CELF2, CLU, COL4A6, CR1, EZH2, GOLM1, HIF1A, HSPA5, IGF1, IL24, ITGB3, MS4A4A, MYCN, NGFR, PICALM, PRAME, RUNX3, SMAD2, SMAD3,
SPARC, TGFB1, TP53, TPM2, TTR, TWIST1
